ZNF347 human tf ARCHS4 coexpression
Homo sapiens, Enrichr library ARCHS4 TFs Coexp

Set type: genes whose expression correlates most with the named gene across public RNA-seq samples
Resource: http://amp.pharm.mssm.edu/archs4

Genes (299):
C12orf60, OPHN1, ZNF283, KIAA1328, KIF6, OLAH, TSPAN10, FOXL2NB, GPR137C, SLC60A2, KCNK6, SFT2D2, SRGAP1, MTRFR, ASPA, POLN, ADGRD2, ADAMTS4, YIPF4, ORC4, SLC25A45, AC008072.1, ZKSCAN3, TMEM266, ZNF791,
XPNPEP3, ZNF506, GYG2P1, INTU, FAM221A, SLC25A16, CATSPER2, KPNA5, EFCAB11, RP11-809N15.3, PDE4C, OPA3, RP11-551L14.4, ZNF8, DRC8, PLA2G4C, C2CD3, TOGARAM2, RP11-566K19.12, CMB9-22P13.1, RP11-749H20.3, TEX9, CNR2, ZNF562, RP11-536C10.3,
MAS1, ZNF273, MARVELD3, HYPK, IGFL4, SEPTIN7P2, SLFN12L, CFAP69, FAM241A, MGC2752, PDP2, HYKK, ZNF431, ACKR2, RP11-455G16.1, ZNF264, NXNL2, LYPD5, ODF2L, CTC-281F24.3, PGBD4, CTD-2521M24.4, RP5-1000K24.2, LRRC36, STK33,
ACOT11, CRYBB2P1, WHAMMP3, SLC9A4, RP11-484L7.2, TLCD2, KCTD19, PCDHA4, MRPS17P1, AP4S1, ADAM32, PKD1L2, KIR3DX1, EFCAB12, SLC26A8, SFXN2, SLC14A2, ZNF26, HNRNPA1P54, SRD5A1, INO80C, LHFPL5, PEX26, SBF2, CLN5,
ABCC9, ADAMTSL3, SPATA6L, PACRGL, AL023806.1, RPSAP23, RPS6KA5, RP11-124L9.2, RNF19BPY, OLA1P3, AC156455.2, ZNF716, CMC2, ZDHHC15, AKR1B15, RAD51D, RP11-10O17.1, KCNJ5, MBD5, HCAR1, C2orf92, ATXN3, TTC7B, ZBTB8A, SCLY,
GRAMD4P3, ZNF556, NOS1, CFAP92, RP11-286N22.8, CYB5R5, ZNF766, F2RL3, ACBD7, RP11-111M22.2, CDKL5, NOPCHAP1, LINC02898, TMEM105, ZFP14, HTN1, ZNF713, ZNF37A, HELB, AGO3, HOOK3, TRIM72, CCDC169, WTIP, RASEF,
ZNF665, RASGRP3, FRK, ZNF774, DMAC2L, GNRHR2, ZNF320, ZNF383, RPAP2, PABIR3, C5AR2, ATP1A4, CCDC30, RP11-15G8.1, ERVW-1, LCTL, C2orf81, CYSLTR1, ZNF37BP, TMEM192, TCEANC2, RP11-586D19.1, ZC3H8, XKR9, PDZD7,
MPV17L, ABCA9, ZNF667, SSTR2, TMEM182, IZUMO2, PCDHB1, NPFFR1, GTF2IRD2, ALG14, ZNF674, AC073065.3, GSTO2, RP11-354K4.1, MYLK3, OR7D2, SPINK9, SH2D3A, SCRG1, RP11-74M13.4, SLC27A5, FSIP2, BCAS4, ZNF891, EPPIN,
C4orf36, ZNF333, ZNF445, ZNF969P, ASB3, ZNF814, CA5A, HTRA4, ASTN2, RP1-34L19.1, ZNF850, CYP46A1, FAM228B, ZNF70, LRRC74B, USP8, SLC35E3, GALR1, FBXL18, CEACAM22P, ALG11, STPG1, DISP2, ORAI2, ARHGAP28,
TMEM213, RP11-153M7.3, WDPCP, GEMIN6, MCF2L2, ZNF670-ZNF695, BLOC1S6, REXO1L1P, ZNF527, ZNF793, FBXO15, AP006285.2, RNFT2, HERC2P8, DELEC1, SPIRE2, CHST12, GADL1, CCDC125, ZBTB25, BTBD7P1, CCDC144A, HERC2P5, AP006285.1, CATSPERG,
NMNAT1, PDE11A, SHOX, TSLIG3C, PPIAL4G, P2RX5-TAX1BP3, KB-1980E6.2, CCDC122, ZC3H11D, RP11-331G2.6, TRIM73, RILPL1, ZNF397, TPH2, SULT1B1, EPB41L4A, USHBP1, ASB18, WFDC1, EFCAB3, KCNV1, YWHAQP5, TMEM116, ZBTB8B, PPP5D1P,
GTF2IP7, LRRC57, MIPOL1, ZNF382, TCAF2, NEDD4, TMEM212, ZNF788P, GPR82, FTO, LINC02210, TOR1AIP2, CNKSR3, TMC2, SUZ12P1, ZNF268, CHRNB4, ZNF471, MORC4, AC110926.4, CFAP74, MGAT4C, CFAP97D1, SHISA9
